Organism: Homo sapiens
Source: Harmonizome dataset Pathway Commons Protein-Protein Interactions
Set type: interacting protein
Association: protein-protein associations from low-throughput or high-throughput protein-protein interaction data
Measurement: association by data aggregation

Genes (842):
CTNND1, MX1, ZWINT, SACK1H, CHP1, TARS2, TRIM24, RAB5C, BCR, RPS6KA5, EIF6, TNFAIP8, RSF1, SEC61B, PAPSS1, CETN3, RABEP1, AGK, NISCH, GOSR1, SCFD1, SMAD4, CCT4, PHB1, SNX27,
PPP1CC, SYNE2, RAE1, WNK1, PLEK2, UBL4A, COMMD3, DGKQ, PDCD6IP, DIDO1, GOLPH3, SAR1A, DBN1, PIK3AP1, MYOF, PPID, CISD2, ARHGAP12, DNAJB4, VAMP7, EXOC2, RCC2, EXOC4, COG4, TKFC,
IKBKB, PPP2R1B, DNAJB1, TAP1, VPS37B, FGD4, PLEKHH1, MAD2L1, TPM3, ATP6V1B2, TRAPPC3, FLNA, RBM15, HGS, BCAP31, HTR2A, PLEKHA5, PLEC, MAPK3, ULK2, ARHGDIB, PHB2, UNC45A, SHPRH, CDC42BPB,
SCFD2, CCDC50, LGALS4, BZW2, VPS26A, ERGIC1, VPS36, DOCK5, ABHD14A, FGD6, ARF1, DCTN3, USE1, PLA2G4B, RIGI, GAA, ESR2, YWHAZ, HACD3, GAPDH, FUBP1, SWAP70, TJP2, PITPNA, SEC23A,
ATP6V1G1, KLC4, DNM1L, TRIM28, EXOC1, CDC5L, AHSA1, TEC, WIPF1, CBLB, SMYD3, RABL3, TSG101, SEPTIN14, RAB14, PDS5A, YWHAE, RAB8A, PIN1, PRKAR2A, GDI2, BCCIP, STAMBPL1, PPP1CA, DFFA,
SHCBP1, VIPAS39, XPOT, CDK4, LIN7C, PLD3, EIF2B5, SCAMP3, PYCR3, CACYBP, TFRC, WDR20, CDC16, TUBB6, EXOC5, HBS1L, MTR, SPECC1L, UBQLN1, ACTN1, MAGED2, PRKAG1, YWHAH, AIDA, PDCD2,
IQGAP2, CNOT6, RAPGEF4, RACGAP1, GRIPAP1, TAGLN2, EXOC3, MAPK14, RANBP1, GNA12, ULK3, MTA2, RAB3GAP1, EIF2B2, GOSR2, SNPH, BIN1, PPL, RACK1, ATP6V1D, SETD3, NDUFA10, DOCK4, SIGMAR1, SLAIN2,
DNM2, SNX3, USP9X, PPP1CB, RAN, TP53BP2, COG3, ACTB, TFIP11, UBC, PTPN11, CSRP1, HTT, SCP2, VPS51, SELENBP1, WDR77, FCSK, MAGED1, CCDC117, TUBA1A, LARP4B, CDK18, NSRP1, MAP2K3,
GBF1, TXLNA, ACAP2, FLNC, SNX13, EPS8, SNAP23, DUSP3, CHD4, HSPB1, PIK3C2B, IPO9, ARHGAP8, CAB39, CALD1, JAK1, ABR, PRKAB1, PIK3CB, PPP6R1, STXBP2, MVP, SSBP3, GRB2, ZFPL1,
DCPS, LRCH4, CSK, PLIN3, ATP6V0D1, RAC1, SCAMP2, EXOC7, ERLIN1, MCM2, VPS35, CETN2, RAB15, SNX1, ODR4, RAB18, GIT1, SEPTIN9, CAPZA1, EIF2D, TAB2, PLEKHF2, RAB10, RCN1, HOOK1,
SNRNP200, ESR1, IPO7, ATG5, WDR44, CDK11A, PPP2R2D, RCN2, BAG2, RINT1, GPRASP2, CHUK, PLEKHA2, NUDC, RAC2, PRPF8, XPO1, PLCB3, UBQLN2, ANKRD11, ANXA11, CALR, GLDC, MYO7B, TUFM,
VPS16, PTGES3, IFRD1, ATP6V1E1, SDF4, LGMN, MAPK8IP3, STX4, COPE, FLNB, IST1, CRY2, CAND1, STX17, ATP6V0C, ZW10, SYNJ1, AIP, PTP4A1, AP2A1, WIPI2, SIRPA, ERGIC3, AHSG, CASK,
RDX, MYLK2, PTPN18, BAG3, TUBB4A, CLNS1A, STIP1, DGKK, SH2D5, KIFC1, ASPSCR1, STARD5, VAPB, TOMM34, RALB, ARL1, CTSB, NSF, ARF4, FNBP1L, COMMD5, UPF1, USP1, VCL, KPNB1,
KIF5B, FKBPL, UHRF1, GLRX3, DIS3, SNX2, TM9SF1, ACTN4, EPS8L3, FNTA, IPO5, CDC42, CYFIP1, WIPF2, TJP1, SLC25A6, RAP1A, CALU, ATM, BET1, MAP2K4, SNX4, CTNNB1, DYNC1I2, KIF2A,
DYNC1H1, PRR14L, MAPRE1, SNX18, TTC9C, HNRNPA1, CDK20, STX5, CBL, AXIN1, WIPF3, TLN1, ADRM1, CHMP2A, DNAJA2, KHDRBS1, STARD10, SLC25A13, MYH9, IQGAP1, HADHA, WASL, AHNAK, PDCD4, TOM1,
MAPK1, UCHL3, ANXA1, GINS3, CLTA, AP1G1, PPP2CB, DNMBP, VPS4A, RAP2B, APP, TAB1, PSTPIP2, CADPS2, EPB41L2, KIF11, MAPK8, MOSPD2, KLC2, MTOR, MAPKAPK3, PRKCD, IGF2BP1, NRF1, AP1M2,
SLC25A33, KIRREL1, ANXA9, SACM1L, MAPT, URI1, AKAP8L, SYK, HSP90AB1, IRS4, GAREM2, BAG6, GNAI2, NTPCR, ANXA5, CD46, STX12, CPNE2, PRAF2, GNA13, RBX1, SEC61A1, SNX5, ACOT11, PHGDH,
ELMO3, EIF2B1, TPX2, EPS8L2, ARCN1, ARL8A, ANXA6, CHORDC1, SET, DOCK6, SOS2, XPO7, FER, CEP97, PIK3R1, CHMP5, COPB2, PLEKHA7, VTI1A, STAT1, COPB1, COPG1, SLC39A7, ANXA3, SUGT1,
RABAC1, SEPTIN10, VPS18, RAB2A, EIF2B3, ATP6V1C1, UBR5, ATP6V1H, HNF4A, CNPY3, PHLPP1, WDR48, STXBP3, HCFC1, IRS1, INPPL1, PGAM5, OBSL1, ANKRD28, HSPA1B, ACTG1, EZR, CKAP5, PLCE1, CHD3,
SUMO1, SCRIB, SLC30A9, PLK1, XPO4, SMC4, USO1, ATP6V1C2, PRKACA, MAP4K3, ABL2, TRRAP, CENPV, POLR2E, PPP1R7, PPIB, SNX14, ENO1, RHOT2, SMC3, LDHB, NR3C1, USP12, WDR26, GNB1,
PLS1, NCAPG, TNPO1, CASP10, ATP6V1A, SEPTIN8, CHMP1B, CSE1L, LASP1, TTC4, SKP1, NAPG, CPNE4, NRBP1, ANXA2, RHOT1, GNAI1, PGR, WASF2, RAB1A, ZWILCH, P4HA2, YWHAG, WDR6, MARK2,
PTPN1, CD2AP, CSNK1D, CD9, RB1CC1, RAB13, RMND1, SEPTIN2, SART3, TXLNG, SMC2, STOML2, RIMS1, BLOC1S5, PAFAH1B2, EGFR, RAB43, PDS5B, TCAF1, FRS2, NSMCE3, RAB35, FLOT1, NUP50, BLOC1S6,
STAT3, HSPA4, IQGAP3, ASAH1, PITPNB, EFTUD2, CKAP4, VPS4B, NUDCD3, GNA11, DOCK1, ELMO2, HLA-C, NHERF2, SRP68, RAB5B, PTK2, OSBP, AKT1S1, GOLIM4, MYL6, CREB1, PIK3R3, CETN1, ANXA4,
KIF20B, VAMP8, HSPA8, SPTBN1, CLPB, LDHA, SH3PXD2A, ADAM10, STX16, ANXA7, GNAI3, SEC31A, USP46, SFT2D3, HNRNPM, ASAP2, ARL2, NUP85, PIK3R2, TMED10, KIF4A, VSNL1, EIF3I, GOPC, FKBP4,
SCARB2, RPAP3, CHMP1A, PRKAA1, MAP3K5, PHLPP2, RAB21, LRP10, STEAP3, PDCD10, EHD4, DNAJA3, SGK3, ARHGEF10L, SEL1L, TMOD4, PRKAA2, ARAF, VPS25, EEF2, PPM1A, DNAJC7, DYNC1LI2, TRAPPC4, ASAP1,
RSU1, TBL1XR1, NCKAP1, LMO7, NEDD8, SYNJ2BP, SNW1, CANX, SNF8, PLCG1, FLII, VPS29, SH3PXD2B, RAB11B, CTTN, HUWE1, SEPTIN7, SHC1, VPS33A, GPA33, MYH14, ECSIT, UNC93B1, VAV3, DIAPH1,
SHB, BCAP29, CTPS1, CDK5, BAZ1A, P4HA1, RRAS2, GAB2, PPP6R2, WASHC2A, YARS2, SMAD2, RANBP17, CPNE3, PKN2, AGER, EXOC8, HUNK, NRAS, UBE2O, RABL6, EIF2B4, SMC1A, RAF1, F7,
MAP3K7, RPS7, SRP14, LGR5, USP19, RAB33B, STX3, PPP2R3A, ARL6IP1, APEX1, GSS, AR, COPA, GAREM1, OSBPL10, SEPTIN11, USP44, CDC37L1, HNRNPA2B1, PIK3CA, SOS1, VPS28, ZFYVE1, GPRC5A, RHOA,
SH3GL2, GLMN, SLC25A5, RASL11A, COPZ1, VAV2, MYL6B, AP3D1, PRKDC, CFL1, IKBKG, TAF1, RIF1, TAP2, KLC1, RHEB, CAPZA2, VTA1, YWHAQ, GSK3B, PPP1R9B, RAB5A, CDIPT, PPP4R3A, RALA,
SCAMP1, FAU, PPP2R1A, URGCP, ECHDC1, MYCBP, CDK1, CSNK1A1, SPTAN1, YWHAB, DISC1, RAB9A, ERLIN2, EPS15L1, PPM1G, RPN1, ILKAP, VAC14, DNM3, AASDHPPT, PRKAG2, PPP2CA, LAMP1, GNAS, FRMPD3,
GLYR1, RAB19, IPCEF1, PTPN12, ATG7, BAZ1B, PTPRJ, CNN2, ARAP1, TTYH2, PLA2G4A, MYC, FKBP5, STUB1, FAM27E3, VASP, ATG13, AP2B1, PDCD6, XPO5, AURKB, STAMBP, RAB11A, C11ORF48, RANGAP1,
SRP72, KIF1A, HSP90AA1, RAB17, EPHA2, ARHGAP20, RAB7A, TLN2, GNB4, CDC27, KRR1, SNX12, STAG1, NIBAN2, ANKRD52, ERRFI1, USP8, SEC22B, IRS2, MSN, STX18, DST, NUP98, USH1C, PLAA,
PPP6R3, SPINDOC, CLTC, RBBP6, RAP1GDS1, USP49, MAP4K5, PLEKHG3, AP3S1, RAB23, PRKAB2, PKM, CCND1, CPNE1, PPM1B, RTN3, ARHGAP35, VAPA, GAB1, DCTN2, MCM6, NR3C2, DNM1, CSNK2A2, RADIL,
EHD1, ANP32B, GIGYF2, EXOC6, PPP2R2A, TBC1D4, STAM, CDC37, RAB6A, VAMP3, VPS33B, LRPPRC, UBXN1, PCNA, PSEN1, MAPK7, DICER1

Set: PPP5C
protein phosphatase 5, catalytic subunit. This gene encodes a serine/threonine phosphatase which is a member of the protein phosphatase catalytic subunit family. Proteins in this family participate in pathways regulated by reversible phosphorylation at serine and threonine residues; many of these pathways are involved in the regulation of cell growth and differentiation. The product of this gene has been shown to participate in signaling pathways in response to hormones or cellular stress, and elevated levels of this protein may be associated with breast cancer development. Alternative splicing results in multiple transcript variants. [provided by RefSeq, Feb 2011] (NCBI Entrez Gene Database, 5536)
Link: http://www.ncbi.nlm.nih.gov/gene/5536
